Organism: Homo sapiens
Source: DIANA-TarBase v9

Targets supported by HITS-CLIP (1243):
SSH1, CTR9, PHAF1, NT5DC3, CHL1, USP3, DNAJB12, MCF2L2, ESYT2, SHROOM3, LARS2, ZFP36L2, ZNF830, RAD54B, PSMD5, PTCHD1, SLX4, SLIT1, ATP6AP2, TMEM185A, ZNF644, CNOT6L, PHC3, PCGF5, GPR137C,
NRBP2, ATP6V1A, LRP6, DET1, MCM6, EP300, NFIA, GHITM, PLK2, TANC1, LDB2, UGT8, LRRN2, SPAG1, NPLOC4, LONRF2, VPS13A, SUGCT, MTMR12, CETN2, SIN3B, CHD2, PTPRM, RNFT1, TMEM14A,
TUBE1, MCM8, G2E3, DUSP3, MORF4L2, FTSJ1, SLAIN1, KPNA1, HERC4, NONO, MYO6, PARK7, DR1, MSANTD3-TMEFF1, PSMD12, SEPTIN11, ACSL3, PHF3, GUCY1B1, ZNF292, PELI1, CSTF2, BRCA2, TNR, RIMS2,
KLF12, DNAJC6, PAFAH1B1, PDE8A, ABHD6, ARPP19, DLGAP5, TMCC1, POLE, SNAP91, TUBD1, MYO1D, CCDC186, KLHL12, YY1, EIF2AK1, MDN1, EED, UTP20, ESR1, TRAPPC10, NPTX1, GLRA3, HOOK3, N4BP2,
USP34, ELOVL5, CDC27, SEC11C, RTRAF, SMG8, ITCH, VDAC1, AP3D1, SRSF8, COQ3, ERBB2, SMURF2, OTUD1, TMEM33, LCA5, GPAT4, LRP11, TRMT13, SMARCA1, CAD, RAP2A, PPP4R3A, HMGB3, SF3B1,
SLC23A2, ING1, PRKACB, RORA, CPEB1, TUBB, MRPS23, STRBP, GCLM, MACROD2, NR6A1, ENSG00000254692, COPB1, SCG2, KDM7A, RUVBL1, MYO9A, ATXN7, IDH1, ARL6IP5, GLS, IPO7, LPGAT1, HSDL2, RANBP6,
ZFHX3, DCLK1, EIF1B, TSC22D2, ACACA, TBL1XR1, TMPO, G3BP1, ARPP21, ARNT2, PTPA, CPSF7, ENSG00000260729, ELOA, TUBA1A, CRAMP1, CDC50A, SMIM13, RPL36A-HNRNPH2, CLASP2, DLC1, ADK, NFE2L2, DDX3Y, TYW3,
BRINP1, KCTD1, PNMA2, DMTF1, BIVM, CEP85L, SACM1L, TAOK1, PRPF4, PJA2, PICALM, GOLGA4, ZNF654, DLD, NHS, SNX24, INTS7, PTPN4, ERC1, MED12L, CROT, ATP2B3, KIF5C, SDCCAG8, RACGAP1,
ARHGAP5, PTPRZ1, TLCD4, MPLKIP, SS18, AMIGO2, MDM4, CPEB4, MEX3B, FTO, ADAMTSL1, SOCS5, RIPK1, SYBU, TADA2A, KDM3B, TRPM7, RTKN2, ANKHD1, DICER1, SPATA13, SETX, UBE2E1, ELMOD1, SLITRK4,
CNOT10, CAMSAP2, EVI5, METAP2, AARS1, MTF2, CMIP, FAT4, ENSG00000290146, PHF8, MBNL1, KCNIP4, DDX46, STIM2, ADGRL1, MINDY2, MORF4L1, PTPN13, ZNF805, WNK1, SCAMP2, DLAT, SLC2A3, UBR5, VPS13D,
CNOT1, ATRX, UBR4, CUL2, ATRNL1, YWHAE, COG3, RAPGEF5, RALGDS, FOXN2, MIGA1, PAK2, JAK1, EMG1, BAG6, STXBP5L, PLEKHF2, CERS6, PTPRK, PTGR1, FEM1B, NALF1, UGDH, MCFD2, MTHFSD,
MRPL3, MAPT, UBR2, ANKMY2, CDH6, TMF1, MSI2, ZFAND6, PLEKHG2, PELP1, NRN1, WASHC4, PCDHA3, HP1BP3, CHN1, SEPTIN7, CLSTN1, GEM, SCRN1, PEX3, ECPAS, AP1G1, PRKCE, NR2F2, SLC38A1,
ENTPD7, PAPSS1, ELOVL4, ZNF407, CEP126, STMN2, EGR3, ATP5F1A, NDUFA1, NVL, TMEM132A, RYBP, PI4KB, DHX9, SYDE2, CCDC117, RO60, KBTBD2, HECTD4, GRINA, ENSG00000282034, TLK2, API5, GPR137B, TMEM168,
SRCAP, ETNK1, CPEB3, SPOP, CREBRF, KIF11, RIF1, SPNS1, CPD, FAT1, MTA3, ENSG00000260836, LRRN1, CDH1, SMAD4, UBE2Z, TMEM121B, HNRNPH2, GARNL3, NOB1, CHD7, PKP4, SAP18, THOC1, SMAP2,
MLLT10, MMP16, MAP1B, TUBGCP4, RNF145, LMBRD2, TRMT10C, TP53INP1, RTN3, TSEN15, SMC3, IDI1, CNR1, PNMA1, ARHGEF28, ODR4, IL17RD, BRIP1, MYH14, OSGIN2, KEAP1, MGST3, PANK3, ZNF207, ARG2,
DNAJA1, ITPRID2, ENSG00000173867, DCUN1D5, TENM3, CA2, PDE8B, PSMA6, CD164, SYNGR2, PIAS1, SNX27, NCAM1, CANX, TUBA1B, SELENOI, HIPK3, CD47, MED4, B3GNT2, ZHX3, ARHGEF12, C5orf22, SSB, NALCN,
EP400, CASTOR2, ATP2C1, GNAI3, CECR2, EPM2AIP1, BRINP3, NCAPD2, UBA6, SHANK2, NXF1, TBK1, KCTD9, STRN, CPSF6, ENDOD1, FLI1, MARCHF6, LTN1, VWF, DCAF16, CELSR2, SIK2, ARMCX1, RPS6KA3,
CUL3, ARK2N, WDR33, XRN1, MREG, LDHA, GPRASP1, CCDC137, MRPL42, CPLX1, PDZD2, GUCY1A2, GNAQ, CCNE2, ZNF275, MTFR1, NF1, OAT, SRSF3, MZT1, HSPA2, JMY, PEG3, ZNHIT6, HNRNPUL2,
IRX2, TIMM17A, ARL4A, TMTC3, PPM1A, SLC4A1AP, FMR1, NAA25, KLHDC3, E2F3, ESRRG, UPF2, CELF1, ZMYM2, FLNB, PIK3R3, DHX30, BUB3, ENSG00000267303, MMS19, ZNF124, ZBTB34, TSC1, UBQLN1, PIP4K2C,
BLTP1, ABHD13, GID8, ERC2, AHCTF1, RIMS3, RLF, SLC6A12, DYNC2H1, SH3GLB2, VEZT, MAP3K4, LRRTM3, DYNC1I2, GPATCH8, MCTP1, COPG2, NUP155, MAPKAPK5, BIVM-ERCC5, EIF3E, NRDC, RNF2, MAP3K7, VSTM2A,
OGA, USO1, GLUD1, NCOA6, CACNA2D1, ADCY1, KATNBL1, GFPT1, LMNB1, GPM6A, CHD6, MTR, COL19A1, MAT2A, C1orf115, MYL12A, MPDZ, INPP5A, PPP1R16B, UBE2K, CLSTN2, ZWINT, PPM1E, SEL1L3, DIAPH1,
PUS7L, WASHC2C, CEPT1, TMEM65, GLT8D1, SYNJ2, ARMC1, TNFAIP1, VCAN, TRIM37, PITPNM2, VIRMA, SLC35G2, PDK1, SLC25A36, SEMA6D, DDX17, CDYL2, LARP7, CEP170B, CUL5, PTPRG, KIF23, POMT2, UNC5C,
PC, COBLL1, DYM, ATR, EIF2AK4, MBTPS1, ENSG00000286235, TALDO1, SLITRK2, GYG1, ECT2, MED14, CISD1, ATP5F1B, RC3H2, TMED10, MTMR4, RELCH, FASTKD5, ATP2B4, UBE2B, TNFRSF19, DDX5, MED13, SFT2D2,
DHX15, DCTN6, TMEM128, SLC16A1, ETS1, WDR45B, BAG1, SRPK2, FOXP4, WSB1, GRHPR, AFDN, MMGT1, SFMBT2, CUL4A, SAMD1, HUWE1, DARS1, ATAD2, NUP153, DYNC1LI2, NET1, PURA, UQCRC2, HIRA,
SMG1, TNPO1, ENSG00000261732, MYO5A, NCK1, OSBPL10, CLTC, ADGRF5, PPP4R2, KMT2C, KLHL42, NEB, RBM27, SEC61G, AK6, HSP90AB1, ARIH1, SMC4, SIPA1L1, C22orf39, TASOR, PCDH8, CCDC88A, BCCIP, RBM34,
CDC16, TNIP1, EIF4A2, CASP2, DORIP1, SEMA4C, MOSPD2, MSH6, SMO, EXOC6B, FLRT2, CNOT8, NUP210L, FRY, DYNC2I1, AGPAT5, NFAT5, PNISR, NEO1, EFHC1, PDIK1L, HSPA4, NFIL3, STX3, POGZ,
POU2F1, ENSG00000273025, CDC42SE2, MACF1, HERC3, ZC3H18, RABGAP1, SH3KBP1, PCDH9, DNAJC2, PANK2, EXOSC6, MACIR, PTPRO, FSBP, POF1B, AP5M1, PTP4A1, YPEL5, REV3L, ZDHHC14, ENSG00000285991, TNIK, ENSG00000265303, MAGI1,
SNX30, SELENOT, LOC128031834, KDM6A, STK38, PEX13, MAP3K2, VMA21, TENT4B, SMOC2, SMNDC1, GTF2A1, NBEA, EIF4G2, GLYR1, IREB2, RAD9B, ENSG00000285827, ACLY, MBNL3, TTC9C, CASK, NCOA3, ZFX, PRP4K,
NUDT11, CNTNAP2, HNRNPH3, RMND5A, NRCAM, THAP12, KAT14, DYNC1H1, ASPNAT, CYP24A1, DSTN, SMC5, STX12, ZFY, CIRBP, HNRNPF, LONRF1, APEH, SPINDOC, HEATR1, CLPX, SF1, FILIP1L, SRGAP2, ZCCHC3,
APPBP2, TRPC4AP, NCAPG2, ENSG00000258790, SLC12A6, RRP8, LGALSL, IER5, MCM3AP, CRIM1, HNRNPK, SV2B, HECA, LDLRAD4, OS9, RSF1, DENND4C, SP1, SLIT2, CCNT2, KIF3B, ANK3, ILRUN, TUBB4B, HS3ST1,
NRAS, KDM6B, TEX2, LAP3, SMARCA2, BMPR2, ST8SIA3, MYO9B, TMEFF1, PPP6C, TANC2, GNB2, UBE2V2, STX16, ZNF585B, LSM11, ENSG00000289694, PNMA8A, SUGP2, CAPRIN1, ZDHHC2, ASAP1, ST3GAL1, PLEKHB2, SLC44A5,
MORC3, RAB33A, AFG2B, ITGB5, UGGT2, EIF2B4, IL6ST, ARGLU1, NUFIP2, PSD3, ANKRD50, BAZ1A, TRHDE, AGK, KCND2, TNRC6B, KIF21A, BROX, CELF6, HSP90B1, PAX9, ATG7, CCSER2, FANCD2, OGFRL1,
ICE1, GDAP2, SRP54, PMEPA1, KLHDC10, TMEM243, SLC12A5, ZNF704, KIDINS220, MCTS1, FOXJ3, PRTG, RAVER1, PHF2, COG4, ARPC1A, SEC62, XPO4, KIT, MAP2, PPP4R1, CDC42, RMND5B, LGI2, GOLIM4,
SMPDL3A, IDH2, ORC5, LONP2, EXOC6, HIF1AN, SMIM14, EDEM1, THBS1, XPNPEP3, UHMK1, ANLN, TMEM181, TNKS2, DSTYK, RNF103, PWWP3B, NUDT9, MAN1A1, DDX3X, BIRC6, ZNF133, PLOD2, GNB4, MET,
POLR3H, USP14, WEE1, TTC3, SCML2, TTLL7, SRSF11, EPG5, RHOBTB3, CREBL2, FAM107B, HIPK1, HELLS, MEF2A, ALDH6A1, PHF20, CAMTA2, SPIDR, TXNRD2, CCT6A, PGD, ZNF462, PSMG2, PSME3, AFTPH,
UBN2, PDE4B, KMT2D, CBX3, RCN2, SRRD, KHDRBS3, GABRB1, FARP2, IGF2BP3, GPHN, SSX2IP, SAMTOR, OLFM4, MAPK1IP1L, RAB6B, ACO1, SNRPB2, SUPT16H, APH1A, ENY2, MTHFD1, USP8, UBE2G1, LOC128125822,
CHID1, ACIN1, AP3S1, PDCD6IP, TMED2, HEPACAM, RBM27-POU4F3, TFG, GPALPP1, AKIRIN2, PAN3, WWP1, LIN7C, QTMAN, ARRDC3, ARID4B, SNX4, DDX42, HIPK2, MAP3K5, ZNF24, SETD5, RNF10, COPS8, HSPA9,
PRPF8, FAM117B, ST8SIA2, PRR14L, PPM1D, DDX50, RBM20, CLCN3, CEP97, ADIPOR2, SLC30A7, PTPRD, ECE1, HERC1, TSPAN5, UBE2W, SLC8A1, GANAB, SESTD1, CCDC93, MAPK1, FGF14, SLITRK1, VHL, CDS1,
LAMB1, VCPIP1, TM9SF1, GAPVD1, ATP5PF, NPRL3, GOPC, KAT6A, PURB, ANKS1A, BOD1L1, ABRAXAS2, ACVR2A, RAPGEF2, CHD1L, KMT2A, RBM26, PHF12, PRICKLE3, OSBPL1A, DNAJC27, CDS2, RAPH1, CPNE2, CBLB,
RANBP3, TPR, TUG1, SLC30A9, MTDH, LUC7L3, DBF4, XPOT, TMEM170B, CD63, U2AF2, PDCD4, MSMO1, SLC5A3, RPN2, ASB1, HNRNPAB, RICTOR, SACS, DYRK1A, CREB1, CTSF, LHX2, NSA2, CACHD1,
CNNM4, WDR26, ANKLE2, ANXA2, METTL3, DCAF10, SSTR1, PCDHA5, TRMT11, CNOT4, JADE1, ST3GAL5, FZD6, VCP, RLIM, NLGN1, SND1, SKIC2, COQ6, SON, GABRG2, UBE4A, SLC25A37, IARS1, CNTN4,
ZMYND11, TOP2A, ITPR2, MTPN, FBH1, PABPC1, SATB1, NAP1L1, ABCE1, EPB41L2, KLHL29, TRIM8, TNRC18, DHX57, KCNQ5, STXBP4, PIK3CB, STYK1, TNPO2, ZNF792, ENSG00000289720, RNF180, TOGARAM1, TSPYL1, MARK3,
UGCG, CTAGE15, DENND11, ANKIB1, ERBB4, ZNF154, ZBED8, HMG20A, RANBP9, ZBED4, KANSL3, BCL2L13, SNX2, SLC25A25, MAPK6, DDX20, BHLHE41, SCOC, TENT2, PNLIP, NELL2, ANKHD1-EIF4EBP3, PDE3A, RAB30, KLHL15,
RBM18, KLHL2, MIDEAS, DIP2C, OXR1, HNRNPR, AQP4, KLHDC1, ATPAF1, CSE1L, RPSA, SYT16, HNRNPH1, DDX6, FGFR1OP2, ATP6V1C1, NUCKS1, SHROOM2, GDE1, PHLDB2, MAPK10, ZNF384, SPTSSB, SPTAN1, SMAP1,
RAB1A, HNRNPD, PDIA6, CEP70, DYNLT1, NAA15, SCG3, AQR, NCOA1, FLNA, RNF14, CPNE3, PSME4, DHX35, GRIN2B, TOP2B, ATP8A2, SF3B3, CACNA1B, PRKAR1A, PLP2, CPEB2, SREK1, BRD4, SLC35F5,
SAR1B, MAPKAP1, FHIP1B, OCRL, OR2M3, PCDH17, FAM169A, PRKAR2B, ARF6, SPAST, TRRAP, SLC7A6, LGALS8, UBXN4, PDCD11, C8orf34, SMIM3, INTS2, PRDM2, FBXO25, DCK, HSPA13, NDUFAF7, PPP4R4, SLC25A3,
LCOR, TSNAX, ATP5F1D, TMT1A, MEF2D, CD200R1, MAST4, ENSG00000286165, TCEA1, CTAGE6, UTY, TRIO, CTDNEP1, PPTC7, MMD, COPS4, HNRNPA2B1, MON2, IGF1R, DOCK3, YTHDF3, AKAP12, MTUS2, APBB2, CAND1,
PLA2G12A, SYAP1, REPS2, TMED7, ARCN1, RBM12, RANBP2, LZTFL1, C1GALT1, PCF11, LARP4, RBM28, FAM120B, GPR21, ADGRL3, IPO9, MDH2, MED13L, SEC61A2, NXPH1, NRXN3, TAGLN2, TPP1, RASA1, PDS5B,
NPY5R, TIAL1, DLG2, ERO1A, LYSMD3, EMSY, SAMD8, DAD1, MIER1, TRIT1, CSTA, FAM120A, NTAN1, BORCS7, SPTBN1, DSP, ZNF148, SRSF7, TNFSF10, CCT5, FAT3, CCNY, DDIT4, ST7, EIF4G1,
TRIP12, ZZEF1, RALGPS1, ATG14, ANKRD17, ARPC5, RALGAPA2, CLCN5, MMS22L, KIF1B, LRRK2, CRYBG1, CYLD, ARFGEF1, MAP3K1, DVL2, MBD2, PSAP

Targets supported by HITS-CLIP, PAR-CLIP (30):
ADD1, ASH1L, ATP1A1, BRD2, CRTAP, DOCK4, DTX3L, EIF1AX, ELAVL1, EPHA2, GLCCI1, GLCE, GMPS, HECTD1, HSPH1, NCK2, NCKAP1, PAFAH1B2, PCCB, PDXK, PUM2, SLC38A2, SOX4, STT3B, SYPL1,
TPX2, TRAM1, UBTF, VAPA, XPO1

Targets supported by PAR-CLIP (61):
- AATF (apoptosis antagonizing transcription factor)
- AFF4 (ALF transcription elongation factor 4)
- AGPAT3 (1-acylglycerol-3-phosphate O-acyltransferase 3)
- ANKRD33B (ankyrin repeat domain 33B)
- ARFGEF3 (ARFGEF family member 3)
- ARHGAP29 (Rho GTPase activating protein 29)
- AZIN1 (antizyme inhibitor 1)
- BNC2 (basonuclin zinc finger protein 2)
- C11orf58 (chromosome 11 open reading frame 58)
- CACUL1 (CDK2 associated cullin domain 1)
- CALM1 (calmodulin 1)
- CAMK2N1 (calcium/calmodulin dependent protein kinase II inhibitor 1)
- CCDC47 (coiled-coil domain containing 47)
- DAG1 (dystroglycan 1)
- DEF8 (differentially expressed in FDCP 8 homolog)
- DVL3 (dishevelled segment polarity protein 3)
- EID1 (EP300 interacting inhibitor of differentiation 1)
- ENC1 (ectodermal-neural cortex 1)
- ETV6 (ETS variant transcription factor 6)
- F8A1 (coagulation factor VIII associated 1)
- FST (follistatin)
- GARS1 (glycyl-tRNA synthetase 1)
- HEATR5A (HEAT repeat containing 5A)
- HERPUD1 (homocysteine inducible ER protein with ubiquitin like domain 1)
- HSPA8 (heat shock protein family A (Hsp70) member 8)
- HSPD1 (heat shock protein family D (Hsp60) member 1)
- IL13RA1 (interleukin 13 receptor subunit alpha 1)
- KDELR2 (KDEL endoplasmic reticulum protein retention receptor 2)
- KHSRP (KH-type splicing regulatory protein)
- KIF5B (kinesin family member 5B)
- LIN9 (lin-9 DREAM MuvB core complex component)
- NDC1 (NDC1 transmembrane nucleoporin)
- NUCLEOLIN (nucleolin multifunctional protein)
- NUP58 (nucleoporin 58)
- OAS3 (2'-5'-oligoadenylate synthetase 3)
- PCNX3 (pecanex 3)
- PROSER1 (proline and serine rich 1)
- RAB8B (RAB8B, member RAS oncogene family)
- RAD23B (RAD23 nucleotide excision repair protein B)
- RNF135 (ring finger protein 135)
- RNF34 (ring finger protein 34)
- RREB1 (ras responsive element binding protein 1)
- RSPRY1 (ring finger and SPRY domain containing 1)
- S100PBP (S100P binding protein)
- SAT1 (spermidine/spermine N1-acetyltransferase 1)
- SEC13 (SEC13 homolog, nuclear pore and COPII component)
- SH3PXD2A (SH3 and PX domains 2A)
- SLC25A44 (solute carrier family 25 member 44)
- SLC35E2B (solute carrier family 35 member E2B)
- SMARCD1 (SWI/SNF related BAF chromatin remodeling complex subunit D1)
- SSBP3 (single stranded DNA binding protein 3)
- ST6GALNAC6 (ST6 N-acetylgalactosaminide alpha-2,6-sialyltransferase 6)
- STEAP2 (STEAP2 metalloreductase)
- SUB1 (SUB1 regulator of transcription)
- TBL1X (transducin beta like 1 X-linked)
- TM2D2 (TM2 domain containing 2)
- TRIM65 (tripartite motif containing 65)
- TTC39A (tetratricopeptide repeat domain 39A)
- UBP1 (upstream binding protein 1)
- VKORC1L1 (vitamin K epoxide reductase complex subunit 1L1)
- ZMYND8 (zinc finger MYND-type containing 8)

microRNA: hsa-miR-3065-5p
